Organism: Homo sapiens
Source: ChEA3 tissue library, pancreas
Content: genes co-expressed with the factor in samples of this tissue

Co-expressed genes (300):
API5, TWF1, PTPN11, NUS1, FAM168B, CUL3, ANKRD18EP, THAP12, ITCH, TOMM70, NCKAP1, SOCS5, HNRNPK, OSGIN2, TAF5L, FAM91A1, XRCC6, LSM14A, BTBD1, CANX, TXNRD1, FYTTD1, NAA50, UBQLN1, FBXW11,
DHX9, SGPP1, CDV3, ILRUN, CHUK, FUBP3, UBR7, SMIM13, GTF3C4, UHMK1, ARCN1, DHX15, POLR2B, PLEKHB2, ATXN1L, PPP1R15B, FAM199X, RBM27, DCLRE1A, ABCE1, ETF1, CAPRIN1, ZNF664, TMED7, OSBP,
IPO5, TCEA1, VAMP3, MIEF1, MAPRE1, ZNF317, PIK3R4, TM9SF3, ARL8B, EDEM1, SCRN1, KCMF1, BAG5, TBK1, GTF2A1, BPNT2, CLTC, RRN3, GFM1, SYNCRIP, USP7, ASB7, ZBTB6, CNTF, SAP30L,
SETD7, TNPO1, KPNA1, FAR1, MTMR2, ATP13A3, CCDC47, GOLGA5, HSPA9, FHIP2A, RAD23B, YRDC, MSL2, BZW1, PRDM4, AAGAB, ADO, YES1, PURB, YME1L1, SZRD1, GNA13, KLHL12, CSDE1, SOCS4,
TATDN2, GNB1, TRUB1, XRCC5, FBXO45, AZIN1, ZNF146, DDX21, LAMP2, AP1AR, MMGT1, HNRNPC, SRXN1, RNF6, DDX3X, TRIM37, CCNY, ACTR2, PPP1R8, HNRNPR, UBE3C, XPO4, MCMBP, RIMOC1, EIF2A,
MTMR6, ZFR, WASHC5, URI1, PPTC7, RTL6, DDX1, ECPAS, FEM1B, YTHDF3, ARMC1, HS2ST1, EPRS1, ZNF263, AREL1, KLF11, SLC25A46, GCLC, PIK3CA, UBA2, AFG3L2, CFAP97, RRAGC, OPA1, TRAM1,
OR2C3, ZC3H12C, FAM20B, NUP153, PRELID3B, ATMIN, NR1D2, RNF19B, ZMYND11, FOXJ3, RAD21, PPM1B, UBE2K, PDCD6IP, C6orf62, NAA30, WSB2, TARS1, MAPK1, TXNDC5, WDR82, CAB39, TNKS2, SP3, EIF4B,
USP12, USP38, TGOLN2, VIRMA, PTBP3, COPS2, FAF2, IPMK, KBTBD2, SMCR8, GZF1, XPOT, SETD3, SS18, SPIN1, DENND6A, ANKRD40, C2orf69, MTM1, UNC119B, ZNF304, ARMCX5, ATAD1, TIGD2, BMI1,
MAPK6, MED1, CHTF8, ANKRD13C, SELENOI, RPL4, TAF13, CUL1, EFL1, SUPT16H, STARD7, RBM12, NRAS, PI4K2B, DHX32, TSLIG3B, GOLPH3, NUP58, MFAP3, DCAF17, EPC2, ZMPSTE24, GPR107, SLC9A6, UBP1,
AP2B1, IQGAP1, STAG1, PLAA, PAPOLA, BLTP3B, SCAF8, NANP, SF3B2, CEBPZ, RPRD1B, TFRC, MID2, CMTM6, IL6ST, PUM2, ACBD3, PRPF19, YKT6, TMX2P1, CMTM4, BBS10, PLEKHF2, HTATSF1, GSR,
ADAR, ISY1-RAB43, NUP98, CEBPG, SLC41A1, PEX5, AGFG1, ZRANB1, UBE2J1, COPB1, WASL, CSNK1A1, GNG12, PPP2CB, WDR26, WDFY1, SEC63, POT1, FUBP1, SAMTOR, DYNLL2, WBP11, SOCS7, RAB11FIP2, ELOVL5,
STT3B, DCTN4, CCNT1, EGLN1, SPTY2D1, IFNGR1, G3BP2, SPOPL, CBFB, IARS2, GARS1, PICALM, PIK3CB, ICMT, ABRAXAS2, CDC50A, GCC1, ETAA1, SLC25A24, POGK, SLC71A1, BIVM-ERCC5, HNRNPUL2, MAP3K2, EIF4G2

Transcription factor: ZFP91 (ZFP91 zinc finger protein, atypical E3 ubiquitin ligase)
